negative regulation of establishment of protein localization to mitochondrion
Homo sapiens, miEAA, miRPathDB GO Biological process mature

microRNAs (5):
- hsa-miR-15a-5p
- hsa-miR-15b-5p
- hsa-miR-195-5p
- hsa-miR-205-5p
- hsa-miR-582-5p
